Organism: Canis lupus familiaris
Source: Gene Ontology annotations
Aspect: cellular component
Evidence codes: IBA biological aspect of ancestor; IEA electronic annotation

Genes annotated directly (1):
- WDR45B (WD repeat domain 45B): is active in, IBA

Genes annotated directly: located in, IEA (8):
- ATG14 (autophagy related 14)
- ATG16L1 (autophagy related 16 like 1)
- ATG2A (autophagy related 2A)
- ATG2B (autophagy related 2B)
- ATG9A (autophagy related 9A)
- ATG9B (autophagy related 9B)
- RAB33B (RAB33B, member RAS oncogene family)
- STBD1 (starch binding domain 1)

Genes annotated directly: is active in, IBA | located in, IEA (8):
ATG12 ATG5 RB1CC1 ULK1 ULK2 ULK3 WIPI1 WIPI2

GO term: phagophore assembly site membrane
A cellular membrane associated with the phagophore assembly site.
Identifier: GO:0034045
Synonyms: PAS membrane
Parent terms: is a membrane; part of phagophore assembly site
Child terms with annotated genes: extrinsic component of phagophore assembly site membrane (1)
